microRNA: rno-miR-674-5p
Species: Rattus norvegicus
Database: miRDB v6.0
Method: targets predicted by MirTarget, scored from 50 to 100; a score above 80 is most likely real

Predicted targets, score 80 to 90 (39):
Ahrr, Ap3s1, Arpc5, Atad1, Ate1, Atf3, Bnipl, Cep20, Cfl2, Clock, Dip2c, Ezh1, Fyttd1, Gfm2, Gpr158, Hrh4, Ifnar1, Ipmk, Map1b, Nckap1, Phb2, Phlpp1, Plekha5, Ppfia3, Ppm1k,
Rab17, Sgk1, Slc25a35, Slc30a4, Smokl3, Stxbp1, Taf5, Tcf7l2, Tfr2, Trim14, Ttc33, Vsnl1, Zfyve1, Zmym6

Predicted targets, score 90 to 100 (15):
Tmigd3, Xbp1, Ubap2, Kcns3, Vasn, Ubqln2, Rasef, Myct1, Clta, Nfat5, Scn3b, Fbxl3, Otor, Gatc, Slain2

Transcript models since retired from RefSeq, score 80 or more (2):
- NM_001109161
- NM_001107035
